GOBP_PROTEIN_POLYMERIZATION
Mus musculus, MSigDB 2026.2.Mm, GO biological process

protein polymerization

Exact source: GO:0051258

Members (295):
Abitram, Abl1, Actr3, Add1, Add2, Add3, Aif1, Akap9, Alox15, Ambra1, Ang, Ankrd53, Apc, Arf6, Arfgef1, Arhgap18, Arhgap28, Arhgap40, Arhgef7, Arl2, Arl6, Arpc2, Arpc4, Arpc5, Arpc5l,
Avil, Bag4, Baiap2, Baiap2l1, Baiap2l2, Bbs4, Bin1, Camsap1, Camsap2, Camsap3, Capg, Capn1, Capza1, Capza1b, Capza2, Capza3, Capzb, Carmil1, Carmil2, Casq1, Casq2, Catip, Cav1, Cav3, Ccdc57,
Ccdc66, Ccl11, Ccl21a, Ccl21b, Ccl24, Ccl26, Cd2ap, Cdc42ep1, Cdc42ep2, Cdc42ep3, Cdc42ep4, Cdc42ep5, Cdh5, Cdk1, Cdk5rap2, Cdkn1b, Cep192, Cfap100, Cfl1, Chmp2a, Chmp3, Ckap2, Ckap5, Clasp1, Clasp2,
Clec2i, Clip1, Clip3, Clmp, Cnp, Cobl, Coro1a, Coro7, Cotl1, Cpap, Cracd, Crp, Csf3, Csnk1d, Cstpp1, Cttn, Cyfip1, Cyfip2, Cyria, Cyrib, Daam2, Dbn1, Dbnl, Dctn1, Diaph1,
Diaph2, Diaph3, Dlg1, Dnm2, Drg1, Dyrk1a, Eln, Eml2, Eps8, Esam, Evl, Fam107a, Fbxo5, Fchsd1, Fchsd2, Fer, Fes, Fga, Fgb, Fgf13, Fgg, Fhdc1, Fhod3, Fkbp4, Flii,
Fmn1, Gas7, Gba2, Gda, Git1, Gm14137, Golga2, Gorasp2, Gpx4, Grb2, Gsn, Gulp1, Haus2, Hax1, Hcls1, Hdgfl3, Hip1r, Hsp90aa1, Hspa1a, Hspa1b, Icam1, Inpp5j, Kank1, Kank2, Kank3,
Kank4, Kif21a, Kirrel1, Krt5, Lats1, Lmod1, Lmod2, Lmod3, Lrrc49, Map1b, Map2, Map3k1, Map4, Map7d3, Mapk8, Mapre1, Mapre3, Mapt, Mark4, Mecp2, Met, Micall2, Mid1ip1, Mkks, Mlst8,
Mrtfa, Msrb1, Msrb2, Mtor, Mtpn, Mtss1, Myadm, Myo1c, Mzt1, Nav3, Nck1, Nck2, Nckap1, Nckap1l, Nde1, Ndel1, Nedd1, Nefl, Nin, Nme7, Nphs1, Numa1, Orc4, Pak1, Pak3,
Pcnt, Pde4dip, Pecam1, Pfn1, Pfn2, Pfn3, Pfn5, Pik3r2, Plekhg2, Ppp1r9a, Ppp2cb, Prex1, Prkcd, Prkce, Prkn, Prune1, Psrc1, Ptk2b, Pycard, Rac1, Rasa1, Rdx, Rhoa, Rhod, Rictor,
Rnf135, Rp1, Rps3, Scin, Septin2, Sgk1, Ska1, Slain1, Slain2, Slc39a12, Slc39a13, Slit2, Snca, Snx9, Ssh1, Ssh2, Ssh3, Ssna1, Stmn1, Stmn2, Svil, Tbcd, Tlr2, Tmod1, Tmod2,
Tmod3, Tmod4, Tmsb15b2, Tmsb4x, Togaram1, Tpgs1, Tpgs2, Tpm1, Tppp, Tppp2, Tppp3, Tpx2, Trim32, Trim6, Trpv4, Ttbk1, Ttc17, Ttll1, Tuba1a, Tubb1, Tubb4a, Tubg1, Tubg2, Tubgcp2, Tubgcp3,
Tubgcp4, Tubgcp5, Tubgcp6, Twf1, Twf2, Ube2c, Ube2k, Ube2s, Vasp, Vdac2, Vil1, Vill, Vtn, Was, Washc1, Washc3, Washc5, Wasl, Wdr72, Zfp207
